Organism: Mus musculus
Source: Gene Ontology annotations
Aspect: molecular function
Evidence codes: IEA electronic annotation; ISO sequence orthology; ISS sequence or structural similarity

Genes annotated directly (2):
- Mgam (maltase-glucoamylase): enables, IEA; ISO
- Sis (sucrase isomaltase): enables, IEA; ISS; ISO

GO term: oligo-1,6-glucosidase activity
Catalysis of the hydrolysis of (1->6)-alpha-D-glucosidic linkages in some oligosaccharides produced from starch and glycogen by alpha-amylase, and in isomaltose. Releases a free alpha-D-glucose.
Identifier: GO:0004574
Parent terms: is a alpha-glucosidase activity
